Organism: Mus musculus
Source: miEAA, miRWalk GO mature

microRNAs (5):
mmu-let-7b-5p, mmu-miR-149-5p, mmu-miR-30e-5p, mmu-miR-375-3p, mmu-miR-758-3p

microRNA set: GO0032516 positive regulation of phosphoprotein phosphatase activity
